# ziyuglycoside II

Organism: Homo sapiens
Source: Harmonizome dataset CTD Gene-Chemical Interactions
Set type: chemical
Association: gene-chemical associations by manual literature curation
Measurement: association by literature curation

Genes (10):
CCNB1 CASP8 CDKN1A BAX FASLG CDK1 BID BCL2 FAS CDC25C

Link: http://ctdbase.org/detail.go?type=chem&acc=C000588918
